# RNF7

Organism: Homo sapiens
Source: miEAA, miRTarBase mature

microRNAs (2):
- hsa-let-7c-5p
- hsa-miR-331-3p
